Organism: Homo sapiens
Source: Rat Genome Database disease ontology annotations
Evidence codes: EXP inferred from experiment; IAGP association of genotype and phenotype

Genes annotated directly (2):
- ANTXR2 (ANTXR cell adhesion molecule 2): EXP from CTD PMID:12973667; IAGP from ClinVar; IAGP from OMIM; 8 more
- COL6A3 (collagen type VI alpha 3 chain): IAGP from ClinVar PMID:25741868

Disease: hyaline fibromatosis syndrome
A connective tissue disease characterized by abnormal growth of hyalinized fibrous tissue especially around the subcutaneous regions on the scalp, ears, neck, face, hands, and feet, gingival hypertrophy, joint contractures, and osteolytic bone lesions that has material basis in homozygous or compound heterozygous mutation in the ANTXR2 gene on chromosome 4q21.21.
Identifier: DOID:0111669
Synonyms: ANTXR2-RELATED CONDITION; Fibromatosis Hyalinica Multiplex Juvenilis; Fibromatosis Juvenile Hyaline; HFS; hyaline fibromatosis syndromes; infantile systemic hyalinoses
Parent terms: is a autosomal recessive disease; is a connective tissue disease; is a Genetic Skin Diseases
